Organism: Homo sapiens
Source: miEAA, NPInter mature

microRNAs (1):
- hsa-miR-106a-3p

microRNA set: AC124789.1
